TIGD2
Homo sapiens, miEAA, NPInter mature

microRNAs (55):
hsa-miR-548e-3p hsa-miR-1297 hsa-miR-3129-5p hsa-miR-199a-3p hsa-miR-656-3p hsa-miR-548b-3p hsa-miR-101-3p hsa-miR-376c-3p hsa-miR-548h-5p hsa-miR-4311 hsa-miR-26a-2-3p hsa-miR-219a-1-3p hsa-miR-548a-3p hsa-miR-365a-3p hsa-miR-2054 hsa-miR-548g-3p hsa-miR-199b-3p hsa-miR-936 hsa-miR-633 hsa-miR-144-3p hsa-miR-132-3p hsa-miR-548a-5p hsa-miR-1323 hsa-miR-548u hsa-miR-548d-3p
hsa-miR-212-3p hsa-miR-1277-3p hsa-miR-323b-3p hsa-miR-382-3p hsa-miR-3121-3p hsa-miR-3145-3p hsa-miR-888-3p hsa-miR-505-3p hsa-miR-548j-5p hsa-miR-345-5p hsa-miR-380-3p hsa-miR-548o-3p hsa-miR-548w hsa-miR-32-3p hsa-miR-571 hsa-miR-576-3p hsa-miR-548f-3p hsa-miR-192-3p hsa-miR-411-3p hsa-miR-559 hsa-miR-4261 hsa-miR-640 hsa-miR-583 hsa-miR-26b-3p hsa-miR-1276
hsa-miR-489-3p hsa-miR-494-3p hsa-miR-548c-3p hsa-miR-222-3p hsa-miR-548i
